Organism: Macaca mulatta
Source: Gene Ontology annotations
Aspect: biological process
Evidence codes: IBA biological aspect of ancestor; IEA electronic annotation

Genes annotated directly (3):
- TYROBP (transmembrane immune signaling adaptor TYROBP): involved in, IBA
- SPI1 (Spi-1 proto-oncogene): involved in, IEA
- STAP1 (signal transducing adaptor family member 1): involved in, IEA

GO term: positive regulation of microglial cell mediated cytotoxicity
Any process that activates or increases the frequency, rate or extent of microglial cell mediated cytotoxicity.
Identifier: GO:1904151
Synonyms: up regulation of microglial cell mediated cytotoxicity; up-regulation of microglial cell mediated cytotoxicity; upregulation of microglial cell mediated cytotoxicity
Parent terms: is a positive regulation of leukocyte mediated cytotoxicity; is a positive regulation of myeloid leukocyte mediated immunity; is a regulation of microglial cell mediated cytotoxicity
Regulates: positively regulates microglial cell mediated cytotoxicity
